GOBP_EXOCYTIC_PROCESS
Homo sapiens, MSigDB 2026.2.Hs, GO biological process

exocytic process

Exact source: GO:0140029

Members (60):
BRSK1, BTK, CADPS2, CPLX1, CPLX2, CPLX3, CPLX4, DOC2A, DOC2B, EFR3A, FCER1G, LYN, MYH10, MYH9, NAPA, NAPB, NKD2, OSBPL2, PLA2G3, PLEK, PRRT2, RAB3A, RIMBP2, RIMS1, RIMS2,
RIMS3, RPH3A, RPH3AL, SLC18A2, SNAP23, SNAP25, SNAP29, SNAP47, SNCA, SNX4, STX11, STX19, STX1A, STX1B, STX2, STXBP1, SV2A, SYK, SYNGR3, SYNJ1, SYP, SYT1, SYT11, SYT13, SYT2,
SYT4, SYT5, SYT7, SYT8, SYT9, UNC13A, UNC13B, UNC13C, VAMP7, VAMP8
